# CAUUCCU

Organism: Sus scrofa
Source: miEAA, miRBase Seed family mature

microRNAs (1):
- ssc-miR-7139-5p
